GO term: homogentisate catabolic process
Species: Gallus gallus
Database: Gene Ontology annotations
Description: The chemical reactions and pathways resulting in the breakdown of homogentisate.
Identifier: GO:1902000
Synonyms: homogentisate breakdown; homogentisate catabolism; homogentisate degradation
Parent terms: is a phenol-containing compound catabolic process; is a benzene-containing compound metabolic process; is a monocarboxylic acid catabolic process
Aspect: biological process
Evidence codes: IBA biological aspect of ancestor

Genes annotated directly (1):
- FAH (fumarylacetoacetate hydrolase): involved in, IBA
